# cfa-miR-503

Organism: Canis lupus familiaris
Source: miRDB v6.0
Method: targets predicted by MirTarget, scored from 50 to 100; a score above 80 is most likely real

Predicted targets, score 80 to 90 (12):
G2E3, MGAT4A, EMC6, ZNF367, SALL1, TMEM245, P3H2, PTPN4, CYP26B1, FERMT1, NAALADL2, LRRC58

Predicted targets, score 90 to 100 (3):
- CCND2 (cyclin D2)
- NDUFC1 (NADH:ubiquinone oxidoreductase subunit C1)
- USP2 (ubiquitin specific peptidase 2)

Transcript models since retired from RefSeq, score 80 or more (24):
XM_005639934, XM_003434567, XM_014121426, XM_005615681, XM_014113366, XM_005639538, XM_014121187, XM_005639938, XM_014119427, XM_014109312, XM_005633847, XM_005637963, XM_005617587, XM_014115813, XM_541002, XM_538813, XM_005631906, XM_014109310, XM_005630572, XM_005639937, XM_014109309, XM_005619675, XM_005637961, XM_014109311
